Disease: lung pleomorphic carcinoma
Species: Xenopus laevis
Database: Alliance of Genome Resources disease annotations
Description: A pleomorphic carcinoma that is characterized by the presence of malignant glandular or squamous cells associated with malignant giant and spindle cells and that is located in the lung.
Identifier: DOID:0080899
Parent terms: is a lung carcinoma; is a pleomorphic carcinoma
Evidence codes: IEA electronic annotation

Associated genes (4):
- slc3a2.L (solute carrier family 3 (amino acid transporter heavy chain), member 2 L homeolog): marker via orthology, IEA based on SLC3A2 (Hsa)
- slc3a2.S (solute carrier family 3 (amino acid transporter heavy chain), member 2 S homeolog): marker via orthology, IEA based on SLC3A2 (Hsa)
- slc7a5.L (solute carrier family 7 member 5 L homeolog): marker via orthology, IEA based on SLC7A5 (Hsa)
- slc7a5.S (solute carrier family 7 member 5 S homeolog): marker via orthology, IEA based on SLC7A5 (Hsa)
